ZBTB7C (zinc finger and BTB domain containing 7C)
Homo sapiens, ChEA3, Enrichr query co-occurrence library

Content: the 300 genes that most often appear with the factor in gene lists submitted for enrichment analysis

Co-occurring genes (298):
EGR1, PXDN, LRIG1, DLEC1, TINAGL1, HOOK2, PTP4A3, AURKB, FOS, IGFBP5, CELSR1, LOXL2, FGFR1, BHLHE40, DDR2, NTRK2, SERPINB8, NFIA, MRTFA, KLF4, MLF2, MAFB, CHD6, PLPPR3, ZFHX3,
ANK1, LPAR1, FGFR2, HHAT, CACNA1A, EGLN3, NAV2, RORA, MGLL, PLXNA2, CXCL10, COL5A1, SORCS2, SLIT1, TNS1, GAS7, HOOK1, EFNA5, RUNX1, SOX9, CCN2, CADPS2, EGFR, PTN, ANO1,
TSHZ2, SGK1, MECOM, PMEPA1, VSIG2, CYP26B1, NCOA3, SULF2, PRKCSH, KLF5, CHEK2, MYO5B, TENM4, EGR2, EPAS1, INHBB, CREB3L1, MATN2, ITGA9, KIF26B, TGM2, THBS1, GSN, IGFBP3, FHL2,
COL1A1, TGFBI, GLI2, COL4A2, CGNL1, TIMP3, CACNA2D3, NCKAP5, CADM1, NCALD, NGEF, CYP1B1, CASZ1, CDH13, ANK3, MAF, ZBTB16, ADAMTS2, LIMCH1, AHNAK, CAMK1D, NFIB, TNC, ID4, FANCA,
ABTB3, PBX1, EYA2, NCAM1, RERG, THSD4, CXXC1, LTBP1, ABCA1, RGMA, GADD45G, SULF1, RAP1GAP, ATF3, CD9, SLC4A4, LGALS12, PLPP3, LIFR, KCNMA1, CLU, MTSS1, SEMA6A, PCSK6, BMPER,
SMOC2, BMP7, NTN1, NPAS2, PARM1, NRG1, TGFB2, DPYSL2, NDRG1, SFRP2, ADAM12, COLEC12, SHROOM3, ABLIM1, PTPRD, UNC5B, GATD3, NECTIN1, FZD9, SMPD3, PDE4D, LGALS3, BMP2, NPNT, FBN1,
VAV3, SLC24A3, PCDHB16, GFRA1, CDKN1A, LAMC2, COBL, FGFR3, COL4A1, TENM2, NRP1, KALRN, MN1, GLIS3, NR4A1, NELL2, DHRS3, EPHA4, PDZRN3, CRISPLD2, ADCY1, NMNAT2, NR4A2, COL1A2, RBMS3,
LMO7, DDIT4, FN1, COL18A1, SOX6, TSPAN15, GPRC5C, SMIM29, DCLK1, HEY1, CCND2, NR3C2, NFIX, SORL1, TRPM2, TNFRSF19, NEBL, PPL, DDAH1, DUSP4, PKDCC, IQGAP2, TGFBR3, SFRP1, SEMA5A,
CAMK2N1, BCL11B, IGFBP2, TSPAN18, RBM47, KIT, ST3GAL1, IGFBP4, FMO4, CXCR4, SEMA6D, SLIT2, DYSF, COL12A1, GADD45B, NPRL3, SDK1, CDKN1C, SOX5, ADM, SERPINE2, FOSL2, FADS1, NPPC, KIAA1217,
ELMO1, FMN1, PLXDC2, PCDHGA5, NEDD4L, PLCE1, KANK1, USP2, OSER1, MYOF, FOXC1, CDH4, PPARGC1A, EPHB1, SORBS1, RTN4RL1, RETREG1, MEIS2, TNS3, APCDD1, SLC22A23, ST6GAL1, PRDM16, RUNX1T1, PDGFRA,
NTM, MAMDC2, NAV1, GPRC5B, SH3PXD2A, CD44, BDNF, FBLN2, EFNB2, PDZD2, AUTS2, MICAL2, EBF1, SPNS2, ACTA2, GDF15, NIBAN1, RGS2, CCN1, FRAS1, PKNOX2, DUSP6, PLCB4, ARID5B, SDK2,
WNT5A, BHLHE41, PALLD, SMAD3, KRT19, PIK3R1, COL15A1, EPHB3, PDPK1, KRT7, RGS16, EPHX1, CCDC80, ITGA11, ATXN1, EGR3, ATP8B1, DTX4, MME, DNPEP, ALPL, PLXND1, CEBPA
